Organism: Mus musculus
Source: miEAA, miRTarBase mature

microRNAs (3):
- mmu-miR-106b-5p
- mmu-miR-148b-3p
- mmu-miR-204-5p

microRNA set: CYBB
